# GO0004935 adrenergic receptor activity

Organism: Mus musculus
Source: miEAA, miRWalk GO mature

microRNAs (1):
- mmu-let-7b-5p
